Organism: Saccharomyces cerevisiae
Source: YeastEnrichr library GO Biological Process 2018
Set type: genes annotated to a Gene Ontology biological process

Genes (11):
- BUD27 (prefoldin-like protein)
- GCD11 (translation initiation factor eIF2 subunit gamma)
- PAT1 (deadenylation-dependent mRNA-decapping factor PAT1)
- SUI1 (translation initiation factor eIF1)
- SUI2 (translation initiation factor eIF2 subunit alpha)
- SUI3 (translation initiation factor eIF2 subunit beta)
- TIF11 (translation initiation complex factor eIF1A)
- TIF3 (Tif3p)
- TMA20 (translation machinery-associated protein 20)
- TMA22 (Tma22p)
- TMA64 (Tma64p)

Gene list: formation of translation preinitiation complex (GO:0001731)
